# TMEM123

Organism: Homo sapiens
Source: miEAA, miRTarBase mature

microRNAs (9):
hsa-miR-106b-5p, hsa-miR-155-5p, hsa-miR-17-5p, hsa-miR-205-5p, hsa-miR-20a-5p, hsa-miR-20b-5p, hsa-miR-519d-3p, hsa-miR-590-3p, hsa-miR-93-5p
